Organism: Mus musculus
Source: Enrichr library MGI Mammalian Phenotype 2017
Set type: genes associated with a phenotype

Genes (15):
- Orai1 (ORAI calcium release-activated calcium modulator 1)
- Scd1 (stearoyl-Coenzyme A desaturase 1)
- Ppia (peptidylprolyl isomerase A)
- Sh3bp2 (SH3-domain binding protein 2)
- Kmt2e (lysine (K)-specific methyltransferase 2E)
- Rad23b (RAD23 homolog B, nucleotide excision repair protein)
- Foxp3 (forkhead box P3)
- Rock1 (Rho-associated coiled-coil containing protein kinase 1)
- Psip1 (PC4 and SFRS1 interacting protein 1)
- Eda (ectodysplasin-A)
- Ash1l (ASH1 like histone lysine methyltransferase)
- Sod1 (superoxide dismutase 1, soluble)
- Foxn1 (forkhead box N1)
- Tmem79 (transmembrane protein 79)
- Nfkbiz (nuclear factor of kappa light polypeptide gene enhancer in B cells inhibitor, zeta)

Gene set: MP:0005251 blepharitis
